MP:0002891 increased insulin sensitivity
Mus musculus, Enrichr library MGI Mammalian Phenotype 2017

Set type: genes associated with a phenotype

Genes (130):
Abcc9, Agtr2, Ahsg, Akap5, Akt1, Angptl2, Arrdc3, Dok1, Atf4, Bcat2, Bmal1, C1qtnf5, Cacna1d, Cadps2, Cbl, Ccdc3, CCL13, Ces1g, Chrm3, Cideb, Cidec, Cisd2, Clock, Cltrn, Cnot3,
Cnr1, Col1a1, Crbn, Crebbp, Crhr2, Crtc2, Cxcl14, Cyb5r4, Degs1, Dgat1, E2f1, Elovl6, Epm2a, Esr2, Fabp3, Fabp5, Foxo6, Fstl3, G0s2, Gcg, Gcgr, Ghr, Gnas, Gpr21, Gpr68,
Gprc6a, Grb10, Grb14, Gsk3a, Hif1an, Hmga1, Ikbke, Il10, Inpp5k, Inppl1, INS, Insr, Ip6k1, Irx3, Kcna3, Kcnj11, Kl, Lclat1, Lepr, Lrp6, Maf1, Mapk13, Mapk8, Mapk8ip1, Mark2,
Mbd5, Mgll, Mstn, Ncoa3, Ncor1, Ncor2, Noct, Nos2, Oma1, Pask, Pbx1, Pde10a, Phip, Phox2a, Pik3r1, Pik3r2, Pip4k2b, Pla2g1b, Ppara, Pparg, Ppargc1a, Prkab1, Prkcd, Prkcq, Ptpn1,
Ptpn11, Rapgef3, Rcan2, Rps6, Rps6kb1, Samd4, Scd1, Sertad2, Sgms1, Sgms2, Spp1, Sik1, Sirt6, Slc13a5, Slc19a2, Snord116, Socs3, Socs7, Sorbs1, Sra1, St3gal5, Stra6, Tgm2, Thra, Tlr2,
Txnip, Ucp3, Vipr1, Vipr2, Zbtb20
